# positive regulation of cardiac muscle cell apoptotic process (GO:0010666)

Organism: Rattus norvegicus
Source: miEAA, GO Annotations indirect mature

microRNAs (21):
- rno-miR-132-3p
- rno-miR-144-3p
- rno-miR-145-5p
- rno-miR-146a-5p
- rno-miR-151-5p
- rno-miR-181a-5p
- rno-miR-21-3p
- rno-miR-21-5p
- rno-miR-212-3p
- rno-miR-216a-5p
- rno-miR-26a-5p
- rno-miR-26b-5p
- rno-miR-29a-3p
- rno-miR-30a-5p
- rno-miR-30b-5p
- rno-miR-30c-5p
- rno-miR-34a-5p
- rno-miR-350
- rno-miR-351-5p
- rno-miR-434-3p
- rno-miR-672-5p
